Organism: Bos taurus
Source: Gene Ontology annotations
Aspect: cellular component
Evidence codes: IEA electronic annotation; ISS sequence or structural similarity

Genes annotated directly (1):
- MYO1D: part of, IEA; ISS

Genes annotated directly: part of, IEA (39):
- MYH6
- MYH1
- MYO1F
- MYO1B
- MYO19
- MYO18B
- MYO3B
- MYO1H
- MYO1G
- CGNL1 (cingulin like 1)
- MYH4
- MYO9A
- MYO6
- MYO5A
- MYO5B
- MYO1E
- MYH13
- CGN (cingulin)
- MYH9
- MYH15
- MYH10
- MYO7A
- MYO1A
- MYO3A
- MYH7
- MYO18A
- MYO7B
- MYO5C
- MYO10
- MYH3
- MYO1C
- CCDC102A (coiled-coil domain containing 102A)
- MYH11
- MYH8
- MYO16
- MYH14
- MYH2
- MYH7B
- MYO9B

Further genes annotated to more specific terms (7):
A0A3Q1M4D4 DYNLL2 MYL1 MYL12A MYL12B MYL3 MYL6

GO term: myosin complex
A protein complex, formed of one or more myosin heavy chains plus associated light chains and other proteins, that functions as a molecular motor; uses the energy of ATP hydrolysis to move actin filaments or to move vesicles or other cargo on fixed actin filaments; has magnesium-ATPase activity and binds actin. Myosin classes are distinguished based on sequence features of the motor, or head, domain, but also have distinct tail regions that are believed to bind specific cargoes.
Identifier: GO:0016459
Parent terms: is a protein-containing complex; part of actin cytoskeleton
Child terms with annotated genes: myosin II complex (16); unconventional myosin complex (3)
